WAGR syndrome
Danio rerio, Alliance of Genome Resources disease annotations

A chromosomal deletion syndrome that is a nephroblastoma that results in a rare genetic syndrome in which affected children are predisposed to develop Wilms tumor, Aniridia (absence of the colored part of the eye, the iris), genitourinary anomalies, and mental retardation. The condition results from a deletion on chromosome 11 resulting in the loss of several genes. As such, it is one of the best studied examples of a condition caused by loss of neighbouring (contiguous) genes.

Identifier: DOID:14515
Synonyms: 11p partial monosomy syndrome; Chromosome 11p13 Deletion Syndrome; WAGR; WAGR Complex; WAGR complices; WAGR Contiguous Gene Syndrome
Parent terms: is a intellectual disability; is a aniridia; is a nephroblastoma; is a 46, XY Disorders of Sex Development; is a Chromosome 11p Deletion Syndrome; is a Hereditary Neoplastic Syndromes
Evidence codes: IEA electronic annotation

Associated genes (2):
- pax6b (paired box 6b): implicated via orthology, IEA based on Pax6 (Mmu)
- pax6a (paired box 6a): implicated via orthology, IEA based on Pax6 (Mmu)
